Organism: Homo sapiens
Source: miEAA, MNDR precursor

microRNAs (4):
hsa-mir-124-1 hsa-mir-124-2 hsa-mir-145 hsa-mir-497

microRNA set: Cerebral ischemia
